Organism: Homo sapiens
Source: Enrichr library Rummagene transcription factors
Set type: gene sets mined from supplementary tables of open-access papers
Resource: https://rummagene.com/

Genes (139):
- ABL1 (ABL proto-oncogene 1, non-receptor tyrosine kinase)
- AKT3 (AKT serine/threonine kinase 3)
- APH1B (aph-1B gamma-secretase subunit)
- B2M (beta-2-microglobulin)
- BAP1 (BRCA1 associated deubiquitinase 1)
- BCL2 (BCL2 apoptosis regulator)
- BDNF (brain derived neurotrophic factor)
- BMP2 (bone morphogenetic protein 2)
- BMP7 (bone morphogenetic protein 7)
- BRAF (B-Raf proto-oncogene, serine/threonine kinase)
- CACNA2D2 (calcium voltage-gated channel auxiliary subunit alpha2delta 2)
- CAPN2 (calpain 2)
- CASP3 (caspase 3)
- CASP7 (caspase 7)
- CBL (Cbl proto-oncogene)
- CCNA1 (cyclin A1)
- CCNA2 (cyclin A2)
- CCNB1 (cyclin B1)
- CCND1 (cyclin D1)
- CCNE1 (cyclin E1)
- CCNO (cyclin O)
- CDC14B (cell division cycle 14B)
- CDC14C (cell division cycle 14C)
- CDC25A (cell division cycle 25A)
- CDC6 (cell division cycle 6)
- CDK2 (cyclin dependent kinase 2)
- CDKN1C (cyclin dependent kinase inhibitor 1C)
- CDKN2C (cyclin dependent kinase inhibitor 2C)
- CHEK1 (checkpoint kinase 1)
- CHUK (component of inhibitor of nuclear factor kappa B kinase complex)
- COL2A1 (collagen type II alpha 1 chain)
- COL4A6 (collagen type IV alpha 6 chain)
- CREB5 (cAMP responsive element binding protein 5)
- CUL1 (cullin 1)
- DLL1 (delta like canonical Notch ligand 1)
- DUSP2 (dual specificity phosphatase 2)
- DUSP4 (dual specificity phosphatase 4)
- EFNA1 (ephrin A1)
- EIF4EBP1 (eukaryotic translation initiation factor 4E binding protein 1)
- ERCC6 (ERCC excision repair 6, chromatin remodeling factor)
- EYA1 (EYA transcriptional coactivator and phosphatase 1)
- FANCA (FA complementation group A)
- FANCE (FA complementation group E)
- FANCF (FA complementation group F)
- FANCL (FA complementation group L)
- FGF9 (fibroblast growth factor 9)
- FUT8 (fucosyltransferase 8)
- GADD45A (growth arrest and DNA damage inducible alpha)
- GADD45B (growth arrest and DNA damage inducible beta)
- GATA2 (GATA binding protein 2)
- GNA11 (G protein subunit alpha 11)
- GNAQ (G protein subunit alpha q)
- GTF2H3 (general transcription factor IIH subunit 3)
- H2AX (H2A.X variant histone)
- HDAC10 (histone deacetylase 10)
- HDAC2 (histone deacetylase 2)
- HDAC6 (histone deacetylase 6)
- HHEX (hematopoietically expressed homeobox)
- HHIP (hedgehog interacting protein)
- HMGA1 (high mobility group AT-hook 1)
- HOXA10 (homeobox A10)
- HRAS (HRas proto-oncogene, GTPase)
- HSP90B1 (heat shock protein 90 beta family member 1)
- HSP90B2P (heat shock protein 90 beta family member 2, pseudogene)
- HSPA1A (heat shock protein family A (Hsp70) member 1A)
- HSPB1 (heat shock protein family B (small) member 1)
- IDH2 (isocitrate dehydrogenase (NADP(+)) 2)
- IGF1R (insulin like growth factor 1 receptor)
- IL23A (interleukin 23 subunit alpha)
- ITGA6 (integrin subunit alpha 6)
- ITGB8 (integrin subunit beta 8)
- JAK1 (Janus kinase 1)
- JAK2 (Janus kinase 2)
- JUN (Jun proto-oncogene, AP-1 transcription factor subunit)
- LAMA3 (laminin subunit alpha 3)
- LEF1 (lymphoid enhancer binding factor 1)
- MAP3K1 (mitogen-activated protein kinase kinase kinase 1)
- MAP3K12 (mitogen-activated protein kinase kinase kinase 12)
- MCM4 (minichromosome maintenance complex component 4)
- MECOM (MDS1 and EVI1 complex locus)
- MET (MET proto-oncogene, receptor tyrosine kinase)
- MLF1 (myeloid leukemia factor 1)
- MTOR (mechanistic target of rapamycin kinase)
- MYB (MYB proto-oncogene, transcription factor)
- MYD88 (MYD88 innate immune signal transduction adaptor)
- NBN (nibrin)
- NFKBIA (NFKB inhibitor alpha)
- NRAS (NRAS proto-oncogene, GTPase)
- NSD3 (nuclear receptor binding SET domain protein 3)
- NTHL1 (nth like DNA glycosylase 1)
- NUMBL (NUMB like endocytic adaptor protein)
- PAK3 (p21 (RAC1) activated kinase 3)
- PAX5 (paired box 5)
- PDGFD (platelet derived growth factor D)
- PIK3R1 (phosphoinositide-3-kinase regulatory subunit 1)
- PIK3R3 (phosphoinositide-3-kinase regulatory subunit 3)
- PKMYT1 (protein kinase, membrane associated tyrosine/threonine 1)
- PLA2G3 (phospholipase A2 group III)
- PLCB4 (phospholipase C beta 4)
- PML (PML nuclear body scaffold)
- PPP2CB (protein phosphatase 2 catalytic subunit beta)
- PPP3CB (protein phosphatase 3 catalytic subunit beta)
- PPP3CC (protein phosphatase 3 catalytic subunit gamma)
- PRKAR2A (protein kinase cAMP-dependent type II regulatory subunit alpha)
- PRKAR2B (protein kinase cAMP-dependent type II regulatory subunit beta)
- PROM1 (prominin 1)
- PTEN (phosphatase and tensin homolog)
- PTTG1 (PTTG1 regulator of sister chromatid separation, securin)
- PTTG2 (pituitary tumor-transforming 2)
- PTTG3P (pituitary tumor-transforming 3, pseudogene)
- RAC3 (Rac family small GTPase 3)
- RAD21 (RAD21 cohesin complex component)
- RASA4 (RAS p21 protein activator 4)
- RASA4B (RAS p21 protein activator 4B)
- RFC4 (replication factor C subunit 4)
- RPS6KA5 (ribosomal protein S6 kinase A5)
- RPS6KA6 (ribosomal protein S6 kinase A6)
- RXRG (retinoid X receptor gamma)
- SETD2 (SET domain containing 2, histone lysine methyltransferase)
- SKP2 (S-phase kinase associated protein 2)
- SMAD4 (SMAD family member 4)
- SMAD9 (SMAD family member 9)
- SOCS1 (suppressor of cytokine signaling 1)
- SOX9 (SRY-box transcription factor 9)
- STAT1 (signal transducer and activator of transcription 1)
- STAT3 (signal transducer and activator of transcription 3)
- STMN1 (stathmin 1)
- SYK (spleen associated tyrosine kinase)
- TGFBR2 (transforming growth factor beta receptor 2)
- TNF (tumor necrosis factor)
- TNFAIP3 (TNF alpha induced protein 3)
- TNFSF10 (TNF superfamily member 10)
- TRAF7 (TNF receptor associated factor 7)
- TSHR (thyroid stimulating hormone receptor)
- TSPAN7 (tetraspanin 7)
- WEE1 (WEE1 G2 checkpoint kinase)
- WNT10B (Wnt family member 10B)
- WNT16 (Wnt family member 16)
- WNT5A (Wnt family member 5A)

Gene set: PMC5722545-oncotarget-08-97061-s004.xlsx-Sheet1-Supplementary Table 4 Differentially Expressed Genes After Knockdown Of FOXM1 With siRNA FOXM1
Study: PMC5722545
